microRNA set: sialyltransferase activity (GO:0008373)
Species: Homo sapiens
Database: miEAA, GO Annotations indirect mature

microRNAs (136):
hsa-miR-122-5p, hsa-miR-1224-3p, hsa-miR-1248, hsa-miR-1257, hsa-miR-1267, hsa-miR-1281, hsa-miR-129-5p, hsa-miR-1304-3p, hsa-miR-1307-3p, hsa-miR-143-5p, hsa-miR-1470, hsa-miR-148b-3p, hsa-miR-186-5p, hsa-miR-18a-3p, hsa-miR-204-5p, hsa-miR-21-5p, hsa-miR-218-5p, hsa-miR-2276-5p, hsa-miR-2355-5p, hsa-miR-298, hsa-miR-30a-5p, hsa-miR-30b-5p, hsa-miR-30c-5p, hsa-miR-30d-5p, hsa-miR-30e-5p,
hsa-miR-3121-3p, hsa-miR-3123, hsa-miR-3135b, hsa-miR-3136-5p, hsa-miR-3147, hsa-miR-3155a, hsa-miR-3155b, hsa-miR-3163, hsa-miR-3176, hsa-miR-324-3p, hsa-miR-335-5p, hsa-miR-3650, hsa-miR-3652, hsa-miR-3664-5p, hsa-miR-367-5p, hsa-miR-3672, hsa-miR-3679-3p, hsa-miR-3680-3p, hsa-miR-3685, hsa-miR-3686, hsa-miR-3688-3p, hsa-miR-374a-5p, hsa-miR-377-3p, hsa-miR-384, hsa-miR-3922-3p,
hsa-miR-3925-5p, hsa-miR-3944-5p, hsa-miR-4257, hsa-miR-4273, hsa-miR-4284, hsa-miR-4286, hsa-miR-4423-5p, hsa-miR-4425, hsa-miR-4430, hsa-miR-4439, hsa-miR-4446-5p, hsa-miR-4468, hsa-miR-4469, hsa-miR-4487, hsa-miR-450b-5p, hsa-miR-451b, hsa-miR-4524a-3p, hsa-miR-4638-5p, hsa-miR-4639-3p, hsa-miR-4645-5p, hsa-miR-4652-3p, hsa-miR-4667-3p, hsa-miR-4668-3p, hsa-miR-4673, hsa-miR-4677-5p,
hsa-miR-4701-5p, hsa-miR-4709-3p, hsa-miR-4732-5p, hsa-miR-4743-3p, hsa-miR-4755-5p, hsa-miR-4772-3p, hsa-miR-4778-3p, hsa-miR-4789-5p, hsa-miR-484, hsa-miR-491-3p, hsa-miR-492, hsa-miR-5006-3p, hsa-miR-5009-3p, hsa-miR-500a-5p, hsa-miR-501-5p, hsa-miR-504-3p, hsa-miR-507, hsa-miR-5093, hsa-miR-5193, hsa-miR-520d-5p, hsa-miR-520g-3p, hsa-miR-520h, hsa-miR-524-5p, hsa-miR-526b-5p, hsa-miR-548az-5p,
hsa-miR-548c-3p, hsa-miR-548t-5p, hsa-miR-557, hsa-miR-5584-5p, hsa-miR-5693, hsa-miR-5698, hsa-miR-5701, hsa-miR-595, hsa-miR-605-5p, hsa-miR-615-3p, hsa-miR-627-5p, hsa-miR-642a-5p, hsa-miR-6499-3p, hsa-miR-6501-5p, hsa-miR-6739-3p, hsa-miR-6741-3p, hsa-miR-6791-3p, hsa-miR-6794-3p, hsa-miR-6806-5p, hsa-miR-6823-5p, hsa-miR-6829-3p, hsa-miR-6832-5p, hsa-miR-6847-5p, hsa-miR-6864-3p, hsa-miR-6873-5p,
hsa-miR-6890-3p, hsa-miR-6892-3p, hsa-miR-7-5p, hsa-miR-7156-5p, hsa-miR-744-3p, hsa-miR-760, hsa-miR-8081, hsa-miR-891a-3p, hsa-miR-924, hsa-miR-937-5p, hsa-miR-943
